Organism: Homo sapiens
Source: Probes & Drugs

Targets (17):
- GABRQ (gamma-aminobutyric acid type A receptor subunit theta): biochemical pActivity 5.02
- GABRB2 (gamma-aminobutyric acid type A receptor subunit beta2): biochemical pActivity 5.02
- ADORA3 (adenosine A3 receptor): cellular pActivity 7.33
- GABRB3 (gamma-aminobutyric acid type A receptor subunit beta3): biochemical pActivity 5.02
- GABRA5 (gamma-aminobutyric acid type A receptor subunit alpha5): biochemical pActivity 5.02
- GABRA2 (gamma-aminobutyric acid type A receptor subunit alpha2): biochemical pActivity 5.02
- GABRG2 (gamma-aminobutyric acid type A receptor subunit gamma2): biochemical pActivity 5.02
- GABRB1 (gamma-aminobutyric acid type A receptor subunit beta1): biochemical pActivity 5.02
- GABRA1 (gamma-aminobutyric acid type A receptor subunit alpha1): biochemical pActivity 5.02
- GABRP (gamma-aminobutyric acid type A receptor subunit pi): biochemical pActivity 5.02
- GABRD (gamma-aminobutyric acid type A receptor subunit delta): biochemical pActivity 5.02
- GABRA3 (gamma-aminobutyric acid type A receptor subunit alpha3): biochemical pActivity 5.02
- GABRG1 (gamma-aminobutyric acid type A receptor subunit gamma1): biochemical pActivity 5.02
- GABRG3 (gamma-aminobutyric acid type A receptor subunit gamma3): biochemical pActivity 5.02
- GABRE (gamma-aminobutyric acid type A receptor subunit epsilon): biochemical pActivity 5.02
- GABRA6 (gamma-aminobutyric acid type A receptor subunit alpha6): biochemical pActivity 5.02
- GABRA4 (gamma-aminobutyric acid type A receptor subunit alpha4): biochemical pActivity 5.02

Compound: PD180712
